protein kinase D signaling (GO:0089700)
Mus musculus, miEAA, GO Annotations indirect mature

microRNAs (8):
mmu-miR-5101, mmu-miR-3100-3p, mmu-miR-669b-5p, mmu-miR-669n, mmu-miR-34b-5p, mmu-miR-134-5p, mmu-miR-758-3p, mmu-miR-129-5p
